Organism: Caenorhabditis elegans
Source: WormEnrichr library GO Cellular Component AutoRIF
Set type: genes linked to the term through PubMed papers that mention both

Genes (128):
- air-1 (Aurora kinase)
- air-2 (Aurora/IPL1-related protein kinase 2)
- ajm-1 (Apical junction molecule;Apical junction molecule ajm-1)
- anc-1 (Calponin-homology (CH) domain-containing protein;KASH domain-containing protein;Nuclear anchorage protein 1)
- baf-1 (Barrier-to-autointegration factor 1)
- C56E6.2 (Ras-related protein Rab-21)
- ccep-290 (uncharacterized protein)
- ccr-4 (poly(A)-specific ribonuclease)
- cdc-25.1 (M-phase inducer phosphatase cdc-25.1)
- cdc-42 (Cell division control protein 42 homolog)
- cdk-1 (Cyclin-dependent kinase 1)
- cdk-11.1 (Cyclin-dependent kinase 11.1)
- cdk-2 (Cyclin-dependent kinase 2;cyclin-dependent kinase)
- cgh-1 (ATP-dependent RNA helicase cgh-1)
- chs-1 (Chitin synthase chs-1)
- cki-2 (Cyclin-dependent kinase inhibitor domain-containing protein)
- cpg-1 (Chondroitin proteoglycan 1)
- cpg-2 (Chondroitin proteoglycan-2)
- cyb-3 (G2/mitotic-specific cyclin-B3)
- cyk-4 (Rac GTPase-activating protein 1)
- czw-1 (Centromere/kinetochore protein zw10 homolog)
- dli-1 (Dynein light intermediate chain)
- dnc-1 (Dynactin subunit 1;Dynein associated protein domain-containing protein)
- dnc-2 (putative dynactin subunit 2)
- dyn-1 (Dynamin)
- dyrb-1 (Dynein light chain roadblock)
- ect-2 (Protein ECT2)
- emb-8 (NADPH--cytochrome P450 reductase)
- emr-1 (Emerin homolog 1)
- F46C5.9 (WD_REPEATS_REGION domain-containing protein)
- gip-1 (Gamma tubulin complex component protein N-terminal domain-containing protein;Gamma-tubulin complex component)
- gna-1 (Glucosamine 6-phosphate N-acetyltransferase)
- goa-1 (Guanine nucleotide-binding protein G(o) subunit alpha)
- gpa-16 (Guanine nucleotide-binding protein alpha-16 subunit)
- gpb-1 (Guanine nucleotide-binding protein subunit beta-1;WD_REPEATS_REGION domain-containing protein)
- gpc-2 (G protein gamma domain-containing protein)
- gpr-1 (G-protein regulator 1)
- gsp-1 (Serine/threonine-protein phosphatase PP1-alpha)
- gsp-2 (Serine/threonine-protein phosphatase PP1-beta)
- hal-3 (uncharacterized protein)
- him-3 (HORMA domain-containing protein)
- him-8 (C2H2-type domain-containing protein)
- ima-2 (Importin subunit alpha-2)
- kin-19 (Casein kinase I isoform alpha)
- kin-3 (Casein kinase II subunit alpha)
- klp-15 (Kinesin motor domain-containing protein)
- klp-16 (Kinesin motor domain-containing protein)
- klp-18 (Kinesin motor domain-containing protein)
- klp-19 (Kinesin-like protein klp-19)
- klp-7 (Kinesin-like protein)
- lem-2 (LEM protein 2)
- let-711 (CCR4-NOT transcription complex subunit let-711)
- let-92 (Serine/threonine-protein phosphatase 2A catalytic subunit)
- let-99 (Protein let-99)
- lig-4 (DNA ligase IV)
- lin-14 (Protein lin-14)
- lin-23 (F-box domain-containing protein;F-box/WD repeat-containing protein lin-23)
- lin-28 (Protein lin-28)
- lin-41 (Protein lin-41)
- lin-5 (Spindle apparatus protein lin-5)
- lis-1 (Lissencephaly-1 homolog)
- lmn-1 (Lamin-1)
- math-33 (Ubiquitin carboxyl-terminal hydrolase 7)
- mbk-2 (Dual specificity tyrosine-phosphorylation-regulated kinase mbk-2)
- mdf-1 (uncharacterized protein)
- mdh-1 (Malate dehydrogenase, cytoplasmic)
- mei-1 (Meiotic spindle formation protein mei-1)
- mel-28 (Protein mel-28)
- mes-1 (Protein mes-1)
- mesp-1 (MEiotic SPindle)
- mlc-4 (Myosin regulatory light chain)
- moe-3 (CCCH-type zinc finger protein moe-3)
- mop-25.2 (MO25-like protein 2)
- nmy-2 (Myosin-11)
- noca-1 (Non-centrosomal microtubule array protein 1)
- oma-1 (CCCH-type zinc finger protein oma-1)
- ooc-3 (Chloride channel CLIC-like protein 1)
- ooc-5 (Torsin-like protein)
- paa-1 (putative serine/threonine-protein phosphatase PP2A regulatory subunit)
- par-3 (PDZ domain-containing protein;Partitioning defective protein 3)
- par-6 (Partitioning defective protein 6)
- pdr-1 (E3 ubiquitin-protein ligase parkin;RBR-type E3 ubiquitin transferase;Ubiquitin-like domain-containing protein)
- pie-1 (Pharynx and intestine in excess protein 1)
- pkc-3 (Protein kinase C-like 3)
- plk-1 (Serine/threonine-protein kinase plk-1)
- pod-2 (acetyl-CoA carboxylase;biotin carboxylase)
- pph-4.1 (Serine/threonine-protein phosphatase 4 catalytic subunit 1)
- pph-4.2 (Serine/threonine-protein phosphatase 4 catalytic subunit 2)
- ptr-25 (SSD domain-containing protein)
- ptrn-1 (Patronin (microtubule-binding protein) homolog)
- rab-7 (Ras-related protein Rab-7a)
- ran-1 (GTP-binding nuclear protein ran-1)
- rho-1 (Ras-like GTP-binding protein rhoA)
- ric-8 (Chaperone ric-8;Synembryn;Synembryn-A)
- rsa-1 (Serine/threonine-protein phosphatase 2A regulatory subunit rsa-1)
- rsa-2 (Regulator of spindle assembly protein 2)
- sad-1 (Serine/threonine kinase SAD-1)
- san-1 (BUB1 N-terminal domain-containing protein)
- sas-1 (C2 domain-containing protein)
- sas-4 (Spindle assembly abnormal protein 4)
- sas-5 (Spindle assembly abnormal protein 5)
- sas-6 (Spindle assembly abnormal protein 6)
- sds-22 (Protein phosphatase 1 regulatory subunit SDS22 homolog)
- spd-1 (Protein regulator of cytokinesis 1)
- spd-2 (Spindle-defective protein 2)
- spd-5 (Spindle-defective protein 5)
- strd-1 (STE20-related kinase adapter protein strd-1)
- sun-1 (Sun domain-containing protein 1)
- sur-6 (Serine/threonine-protein phosphatase 2A regulatory subunit sur-6)
- szy-2 (Protein phosphatase inhibitor 2)
- szy-20 (SUZ domain-containing protein;Suppressor of zyg-1 protein 20)
- T16G12.1 (Putative aminopeptidase-2)
- tac-1 (Transforming acid coiled-coil-containing protein 1)
- tank-1 (Poly)
- tba-1 (Tubulin alpha chain)
- tba-2 (Tubulin alpha-2 chain)
- tbb-2 (Tubulin beta-2 chain)
- tpxl-1 (TPX2 domain-containing protein)
- txdc-9 (Thioredoxin domain-containing protein 9)
- txl-1 (Thioredoxin-like protein)
- ubxn-2 (SEP domain-containing protein;UBX domain-containing protein;UBX domain-containing protein 2)
- unc-75 (RRM domain-containing protein)
- unc-83 (KASH domain-containing protein;Nuclear migration protein unc-83)
- unc-84 (Nuclear migration and anchoring protein unc-84)
- usp-46 (Ubiquitin carboxyl-terminal hydrolase 46)
- zyg-1 (putative serine/threonine-protein kinase zyg-1)
- zyg-12 (Zygote defective protein 12)
- zyg-9 (Zygote defective protein 9)

Gene set: centrosome (GO:0005813)
